Organism: Homo sapiens
Source: Probes & Drugs

Targets (22):
- CYP3A4 (cytochrome P450 family 3 subfamily A member 4): biochemical pActivity 4.4
- LEF: biochemical pActivity 4.9
- ALDH1A1 (aldehyde dehydrogenase 1 family member A1): biochemical pActivity 4.45
- PMP22 (peripheral myelin protein 22): biochemical pActivity 4.07
- RAB9A (RAB9A, member RAS oncogene family): biochemical pActivity 4.9
- TSHR (thyroid stimulating hormone receptor): biochemical pActivity 5.4
- GABRA6 (gamma-aminobutyric acid type A receptor subunit alpha6): biochemical pActivity 5.6
- GABRA4 (gamma-aminobutyric acid type A receptor subunit alpha4): biochemical pActivity 6.52
- LMNA (lamin A/C): biochemical pActivity 5.2
- NPC1 (NPC intracellular cholesterol transporter 1): biochemical pActivity 4.89
- MAPT (microtubule associated protein tau): biochemical pActivity 7.6
- APEX1 (apurinic/apyrimidinic endodeoxyribonuclease 1): biochemical pActivity 4.4
- HSD17B10 (hydroxysteroid 17-beta dehydrogenase 10): biochemical pActivity 4.45
- TP53 (tumor protein p53): biochemical pActivity 5.05
- CYP1A2 (cytochrome P450 family 1 subfamily A member 2): biochemical pActivity 7.3
- PHKA2 (phosphorylase kinase regulatory subunit alpha 2): biochemical pActivity 4.7
- HPGD (15-hydroxyprostaglandin dehydrogenase): biochemical pActivity 4.45
- THPO (thrombopoietin): biochemical pActivity 5.5
- CYP2C9 (cytochrome P450 family 2 subfamily C member 9): biochemical pActivity 4.5
- PKM (pyruvate kinase M1/2): biochemical pActivity 4.7
- GABRA1 (gamma-aminobutyric acid type A receptor subunit alpha1): biochemical pActivity 6.8
- KDM4E (lysine demethylase 4E): biochemical pActivity 4.53

Compound: FG 7142
